recombinational repair
Xenopus tropicalis, Gene Ontology annotations

A DNA repair process that involves the exchange, reciprocal or nonreciprocal, of genetic material between the broken DNA molecule and a homologous DNA region.

Identifier: GO:0000725
Parent terms: is a DNA repair; is a DNA recombination
Child terms with annotated genes: double-strand break repair via homologous recombination (76); mitochondrial double-strand break repair via homologous recombination (1)
Aspect: biological process
Evidence codes: IBA biological aspect of ancestor; IEA electronic annotation

Genes annotated directly (2):
- hrob (homologous recombination factor with OB-fold): acts upstream of or within, IEA
- rhno1 (RAD9-HUS1-RAD1 interacting nuclear orphan 1): involved in, IBA

Further genes annotated to more specific terms (76):
- ankle1 (ankyrin repeat and LEM domain containing 1)
- ap5s1 (adaptor related protein complex 5 subunit sigma 1)
- atm (ATM serine/threonine kinase)
- blm (Bloom syndrome RecQ like helicase)
- brca1 (breast cancer 1)
- brca2 (BRCA2, DNA repair associated)
- cdc45 (cell division cycle 45)
- dmc1 (DNA meiotic recombinase 1)
- ercc4 (excision repair cross-complementation group 4)
- fancb (FA complementation group B)
- fancm (FA complementation group M)
- fbh1 (F-box DNA helicase 1)
- gins2 (GINS complex subunit 2 (Psf2 homolog))
- gins4 (GINS complex subunit 4 (Sld5 homolog))
- helq (helicase, POLQ like)
- hus1 (HUS1 checkpoint clamp component)
- kat5 (K(lysine) acetyltransferase 5)
- leprotl1 (leptin receptor overlapping transcript like 1)
- LOC100495796 (structural maintenance of chromosomes 6)
- LOC100497907
- LOC101732237
- LOC101735078
- mbtd1 (mbt domain containing 1)
- mcm2 (minichromosome maintenance complex component 2)
- mcm4 (minichromosome maintenance complex component 4)
- mcm5 (minichromosome maintenance complex component 5)
- mcm6 (minichromosome maintenance complex component 6)
- mcm6.2 (minichromosome maintenance complex component 6 gene 2)
- mcm7 (minichromosome maintenance complex component 7)
- mcm8 (minichromosome maintenance 8 homologous recombination repair factor)
- mcm9 (minichromosome maintenance 9 homologous recombination repair factor)
- mcmdc2 (minichromosome maintenance domain containing 2)
- mms22l (MMS22 like, DNA repair protein)
- mre11 (MRE11 homolog, double strand break repair nuclease)
- mus81 (MUS81 structure-specific endonuclease subunit)
- nabp2 (nucleic acid binding protein 2)
- nbn (nibrin)
- nipbl (NIPBL, cohesin loading factor)
- nsmce1 (NSE1 homolog, SMC5-SMC6 complex component)
- nsmce2 (NSE2 (MMS21) homolog, SMC5-SMC6 complex SUMO ligase)
- nucks1 (nuclear casein kinase and cyclin-dependent kinase substrate 1)
- palb2 (partner and localizer of BRCA2)
- ppp4c (protein phosphatase 4 catalytic subunit)
- rad21 (RAD21 cohesin complex component)
- rad51 (RAD51 recombinase)
- rad51ap1 (RAD51 associated protein 1)
- rad51c (RAD51 paralog C)
- rad51d (RAD51 paralog D)
- rad52 (RAD52 homolog, DNA repair protein)
- rad54b (RAD54 homolog B)
- rad54l (RAD54 like)
- recql (RecQ like helicase)
- recql4 (RecQ helicase-like 4)
- recql5 (RecQ helicase-like 5)
- rev3l (REV3 like, DNA directed polymerase zeta catalytic subunit)
- rmi1 (RecQ mediated genome instability 1)
- rnf138 (ring finger protein 138)
- rpa2 (replication protein A2)
- rpa3 (replication protein A3)
- sem1 (SEM1 26S proteasome subunit)
- sfr1 (SWI5-dependent homologous recombination repair protein 1)
- slx1a (SLX1 homolog A, structure-specific endonuclease subunit)
- smc5 (structural maintenance of chromosomes 5)
- smc6 (structural maintenance of chromosomes 6, gene 1)
- smc6.2 (structural maintenance of chromosomes protein 6 gene 2)
- spidr (scaffold protein involved in DNA repair)
- swi5 (SWI5 homologous recombination repair protein)
- swsap1 (SWIM-type zinc finger 7 associated protein 1)
- tonsl (tonsoku like, DNA repair protein)
- wdr48 (WD repeat domain 48)
- wrn (Werner syndrome, RecQ helicase-like)
- xrcc2 (DNA repair protein XRCC2-like)
- xrcc3 (X-ray repair complementing defective repair in Chinese hamster cells 3)
- zfyve26 (zinc finger FYVE-type containing 26)
- zmcm3 (Putative ortholog of dNA replication licensing factor MCM3)
- zswim7 (zinc finger, SWIM-type containing 7)
